PMC6689183 F8
Homo sapiens, Enrichr library PFOCR Pathways 2023

Study: PMC6689183
Set type: genes read from a pathway figure of a published paper
Resource: https://pfocr.wikipathways.org/

Genes (12):
TEAD1 MCM7 TAFAZZIN TEAD3 MTOR NUAK1 ANKRD1 TEAD2 NUAK2 CCN2 TEAD4 CDH1
